PODXL2 (Homo sapiens): relations recorded in curated interaction databases

PODXL2 interacts with ARF6 (BioGRID) [PMID 34079125]; B3GALT5 (BioGRID) [PMID 33961781]; CD1B (IntAct/BioGRID) [PMID 26186194, 28514442, 33961781]; CD63 (BioGRID) [PMID 33961781]; CD81 (IntAct) [PMID 32900848]; CEACAM21 (IntAct/BioGRID) [PMID 26186194, 28514442, 33961781]; CFTR (IntAct) [PMID 36012204]; CLRN2 (BioGRID) [PMID 33961781]; CRLF2 (BioGRID) [PMID 33961781]; CTLA4 (BioGRID) [PMID 33961781]; FAM234A (BioGRID) [PMID 33961781]; FCGRT (IntAct/BioGRID) [PMID 28514442, 33961781]; GALNT2 (BioGRID) [PMID 33961781]; HULC (BioGRID) [PMID 32572027]; KCNK3 (IntAct) [PMID 36012204]; KLK6 (IntAct) [PMID 32814053]; KRAS (BioGRID) [PMID 34079125]; LAMP2 (BioGRID) [PMID 34079125]; LMAN2 (BioGRID) [PMID 33961781]; LRRN4CL (BioGRID) [PMID 33961781]; MOV10 (BioGRID) [PMID 22658674]; NHERF1 (BioGRID) [PMID 33961781]; NHERF2 (BioGRID) [PMID 33961781]; PCDHGB1 (IntAct/BioGRID) [PMID 28514442, 33961781]; PDCD1LG2 (BioGRID) [PMID 33961781].
PODXL2 interacts with PRPH2 (BioGRID) [PMID 33961781]; RAB11A (BioGRID) [PMID 34079125]; RAC3 (BioGRID) [PMID 31871319]; RAET1E (IntAct/BioGRID) [PMID 28514442, 33961781]; RHOD (BioGRID) [PMID 31871319]; RHOF (BioGRID) [PMID 31871319]; RHOG (BioGRID) [PMID 31871319]; RHPN1 (IntAct/BioGRID) [PMID 28514442, 33961781]; RNF4 (BioGRID) [PMID 29180619]; RYK (BioGRID) [PMID 33961781]; SAR1A (BioGRID) [PMID 35844135]; SELL (BioGRID/HPRD) [PMID 12889478]; SLC39A12 (IntAct/BioGRID) [PMID 28514442, 33961781]; SLC47A1 (BioGRID) [PMID 33961781]; SMIM5 (BioGRID) [PMID 33961781]; STX7 (BioGRID) [PMID 34079125]; TGFA (BioGRID) [PMID 33961781]; TGOLN2 (BioGRID) [PMID 35696571]; TMEM30B (IntAct/BioGRID) [PMID 28514442, 33961781]; TMX1 (IntAct/BioGRID) [PMID 28514442, 33961781]; TNFSF18 (BioGRID) [PMID 33961781]; TNFSF8 (IntAct/BioGRID) [PMID 28514442, 33961781]; TNIP1 (IntAct/BioGRID) [PMID 30561431]; TPBG (BioGRID) [PMID 33961781]; TRIM67 (BioGRID) [PMID 36215168].
PODXL2 interacts with UFSP2 (BioGRID) [PMID 33961781]; VCAM1 (IntAct/BioGRID) [PMID 28514442, 33961781]; VIRMA (BioGRID) [PMID 29507755].